Organism: Homo sapiens
Source: ChEA3 tissue library, fibroblast
Content: genes co-expressed with the factor in samples of this tissue

Co-expressed genes (300):
MIF, SNRPD2, RPL27, RPL8, FAU, PFN1, RPS15, MRPL12, NDUFB7, RHOC, ATP5ME, RPL35, UBL5, NOP10, PRDX5, COX8A, TSPO, CIAO2B, NDUFB10, EMP3, TOMM6, MPG, NDUFS8, TMSB10, DGCR6L,
OST4, YIF1A, S100A13, APRT, RABAC1, MYDGF, TBCB, METTL26, NME1, NDUFA13, TRMT112, RPL18, HSD17B10, TMEM160, NDUFB11, NDUFS5, NHP2, S100A6, S100A10, S100A16, RTL8C, PSMB1, SLC25A1, SLC25A39, GFUS,
GSTO1, GSTP1, TMEM147, NME4, PPIB, SH3BGRL3, NICOL1, PRELID1, YIF1B, COX4I1, ATP5MC1, CYC1, EIF3K, RNASEK, OVCA2, AP2S1, DNPH1, COX6B1, WDR83OS, GUK1, TMEM141, ARL2, RPS5, COPE, EMC6,
HIGD2A, S100A11, SSNA1, NDUFAF8, NEDD8, ARL6IP4, MRPL37, SRM, LAMTOR2, UQCRH, NAA10, PRDX1, MRPS34, CLIC1, ROMO1, DAD1, CLTA, MYL6, NUBP2, CHCHD2, MRPS24, RPL29, CAVIN3, PSMB3, PSMA7,
DCTN3, PARK7, PFDN5, DYNLRB1, RPS19BP1, RPS27, RPS25, RAB34, LGALS1, EDF1, TAX1BP3, SEC61B, MLF2, C1QBP, NDUFAB1, COX5A, VKORC1, AKR7A2, MRPL41, NDUFA11, MRPL54, NDUFA8, NAA38, STX10, SHISA5,
LAMTOR4, RPL10A, MRPL4, TRAPPC1, RPL19, DYNLL1, ELOF1, GPX1, DCXR, AURKAIP1, ATP6V1F, UXT, EIF5A, ATP5F1D, TMSB4X, ECHS1, SIGMAR1, FXYD5, MRPL43, LAMTOR1, DPM2, KRTCAP2, BANF1, MRPS26, IGFBP6,
JOSD2, PIN1, ACOT7, LMAN2, NDUFB2, PSMD13, SLC38A5, SCAND1, ATP5IF1, ADISSP, TBC1D2, EIF6, YIPF3, RTL8A, SSR4, RPS14, STRA13, G6PC3, PRDX4, PSMD4, NDUFB8, MRPS15, C19orf53, SIVA1, MRPL55,
TMED3, PPP1R14A, C1orf122, FAM174C, POLR2G, PEF1, TMEM219, RPS13, TIMM8B, TMEM258, DDT, SF3B5, NDUFB9, ITPA, YDJC, SDF2L1, CCDC124, BABAM1, POP7, CST3, COA4, RNF181, PAM16, ETHE1, C11orf98,
SNU13, JPT1, ATP5MC2, CUTA, MICOS13, ATRAID, COMMD7, NT5C3B, FADD, PPP4C, MZT2B, LSM10, RPS29, CLPP, ELOVL1, NT5C, TMEM205, DAP, NME3, ARF5, ARPC1B, LRRC75A, IMP3, AC012314.1, AC012314.2,
AC012314.3, AC012314.4, AC012314.5, AC012314.6, JTB, WDR18, MRPL36, SHARPIN, RPL41, EEF1B2, PPP1CA, NDUFS3, CARD19, BCAP31, ATP6V0B, PRADC1, BAD, UCHL1, PHPT1, ZNF593, RPUSD3, COTL1, MRPL27, DYNC2I2, GPX4,
SMIM29, RPL36, TIMP1, MRPL34, TMEM256-PLSCR3, COPZ1, RRAGA, RPS16, COPS9, PYCR1, CDK2AP2, TMEM208, ATP5PO, SSR2, NANS, EXOSC4, BACC1, SPR, PRMT5, SWI5, UQCRQ, BEX3, LSM4, RPS18, CIB1,
TIMM23, CUEDC2, FPGS, PRAF2, ARPC1A, CREB3, CARD16, NCBP2AS2, HINT2, BBLN, PUSL1, GALK1, RAB5IF, MPDU1, GAMT, POLR2F, SLC75A1, SCAMP3, MRPL38, PMVK, DGUOK, DTD1, MRPL28, SF3B6, AHSA1

Transcription factor: NME2 (NME/NM23 nucleoside diphosphate kinase 2)
